3-oxoacyl-[acyl-carrier-protein] reductase (NADPH) activity
Rattus norvegicus, Gene Ontology annotations

Catalysis of the reaction: (3R)-3-hydroxyacyl-[acyl-carrier protein] + NADP+ = 3-oxoacyl-[acyl-carrier protein] + NADPH + H+.

Identifier: GO:0004316
Synonyms: 3-oxoacyl-[acyl-carrier protein] reductase activity; 3-oxoacyl-ACP reductase activity
Parent terms: is a oxidoreductase activity, acting on the CH-OH group of donors, NAD or NADP as acceptor
Aspect: molecular function
Evidence codes: IEA electronic annotation; ISO sequence orthology; ISS sequence or structural similarity

Genes annotated directly (2):
- Fasn (fatty acid synthase): enables, IEA; ISO
- Cbr4 (carbonyl reductase 4): enables, IEA; ISS; ISO
